relaxation of muscle
Sus scrofa, Gene Ontology annotations

A process in which the extent of muscle contraction is reduced. Muscle relaxation can involve a number of processes including the removal of calcium from the cytoplasm to the sarcoplasmic reticulum lumen through the action of Ca2+ ATPases. In some muscles, calcium-independent pathways also play a role in muscle relaxation by decreasing the phosphorylation state of myosin light chain.

Identifier: GO:0090075
Parent terms: is a muscle system process
Child terms with annotated genes: relaxation of smooth muscle (7); relaxation of cardiac muscle (4); relaxation of skeletal muscle (2)
Aspect: biological process
Evidence codes: IEA electronic annotation

Genes annotated directly (1):
- P2RY1 (purinergic receptor P2Y1): involved in, IEA

Further genes annotated to more specific terms (11):
- ATP1B1 (ATPase Na+/K+ transporting subunit beta 1)
- BDKRB1 (bradykinin receptor B1)
- INS (insulin)
- KBTBD13 (kelch repeat and BTB domain containing 13)
- KCNJ2 (potassium inwardly rectifying channel subfamily J member 2)
- KCNMA1 (potassium calcium-activated channel subfamily M alpha 1)
- P2RX4 (purinergic receptor P2X 4)
- PGR (progesterone receptor)
- RGS2 (regulator of G protein signaling 2)
- SOD1 (superoxide dismutase 1)
- TRPV4 (transient receptor potential cation channel subfamily V member 4)
